Relations of Saccharomyces cerevisiae MRX1 in curated interaction databases, through Pathway Commons

MRX1 interacts with CCR4 (BioGRID) [PMID 29158339]; ELA1 (IntAct/BioGRID) [PMID 11805837]; NAB2 (BioGRID) [PMID 19840948]; SSA2 (IntAct) [PMID 19536198].